Structure: thoracic segment
Species: Drosophila melanogaster
Database: Alliance of Genome Resources curated wild-type expression
Description: Any segment (FBbt:00000003) that is part of some thorax (FBbt:00000015).
Identifier: FBbt:00000016
Parent terms: is a segment; part of thorax
Child terms with annotated genes: prothoracic segment (158); mesothoracic segment (878); metathoracic segment (186); embryonic thoracic segment (61); larval thoracic segment (760); adult thoracic segment (441); thoracic adult muscle precursor cell (30); thoracic neuroblast (19); thoracic neuromere (26)
Further genes annotated only to more specific terms: 1082

Genes expressed here (18):
- dpp (decapentaplegic): (embryonic stage 15, in situ reporter) PMID:1908769; (embryonic stage 13, RNA in situ) PMID:1908769; 1 more
- Antp (Antennapedia): (embryonic stage, in situ reporter) PMID:12117806
- ct (cut): (wandering third instar larval stage, in situ reporter) PMID:22174086
- eyg (eyegone): (embryonic stage 10, RNA in situ) PMID:18275947
- toe (twin of eyg): (embryonic stage 10, RNA in situ) PMID:18275947
- disco (disconnected): (embryonic stage 12, RNA in situ) PMID:1901263; (embryonic stage 14, RNA in situ) PMID:1901263; 3 more
- tsh (teashirt): (embryonic stage 11, in situ reporter) PMID:2558049
- Dll (Distal-less): (embryonic stage, in situ reporter); (embryonic stage 11, immunohistochemistry) PMID:15470419
- HLH54F (HLH54F): (embryonic stage 10, RNA in situ) PMID:19270399; (embryonic stage 9, RNA in situ) PMID:19270399; 1 more
- amos (absent MD neurons and olfactory sensilla): (embryonic stage, RNA in situ) PMID:10707972; (embryonic stage 10, RNA in situ) PMID:10707973
- nab (nab): (wandering third instar larval stage, in situ reporter) PMID:22174086
- rho (rhomboid): (embryonic stage 11, in situ reporter) PMID:20478292
- btd (buttonhead): (embryonic stage 11, in situ reporter) PMID:14561634; (embryonic stage 10, in situ reporter) PMID:14561634; 1 more
- gsb (gooseberry): (extended germ band stage, RNA in situ) PMID:3123319; (embryonic stage 14, RNA in situ) PMID:3123319; 16 more
- sqz (squeeze): (wandering third instar larval stage, in situ reporter) PMID:22174086
- anon-84Bd (anon-84Bd): (embryonic stage 6, northern) PMID:16453653
- grh (grainy head): (wandering third instar larval stage, in situ reporter) PMID:22174086
- vvl (ventral veins lacking): (wandering third instar larval stage, in situ reporter) PMID:22174086
